Moyamoya disease
Homo sapiens, GenCC gene-disease validity submissions

Identifier: MONDO:0016820

Genes (5):
- BRCC3 (BRCA1/BRCA2-containing complex subunit 3): limited (autosomal dominant, Ambry Genetics); limited (x-linked, Ambry Genetics)
- PCNT (pericentrin): moderate (autosomal recessive, Genomics England PanelApp)
- SAMHD1 (SAM and HD domain containing deoxynucleoside triphosphate triphosphohydrolase 1): strong (autosomal recessive, Genomics England PanelApp)
- NF1 (neurofibromin 1): moderate (autosomal dominant, Genomics England PanelApp)
- DIAPH1 (diaphanous related formin 1): supportive (autosomal dominant, Orphanet) PMID:34125151
